NK cells
Mus musculus, Enrichr library Mouse Gene Atlas

Set type: genes expressed above or below average in a tissue or tissue sample
Resource: http://biogps.org/downloads/

Genes (669):
0610042E11Rik, 1700025G04Rik, 1700028E10Rik, 1700065D16Rik, 1700128E19Rik, 1810006J02Rik, 2310007O11Rik, 2310068G24Rik, 2510016G02RIK, 2510019K15Rik, 2610020P09Rik, 2610300M13Rik, 2810416A17Rik, 2900060K15Rik, 3110037C07Rik, 3830403N18Rik, 4833403J16Rik, 4833417J16Rik, 4930423C22Rik, 4930473M17Rik, 4930509K18Rik, 4930549C15Rik, 4930577N17Rik, 4931406H21Rik, 4932429P19Rik,
4933401D09Rik, 4933401J01Rik, 4933423L19Rik, 5430430B14Rik, 5430439M09Rik, 5730507A11Rik, 5730596P11Rik, 5830420C07Rik, 5830433M15Rik, 5830458C19Rik, 5830468K08Rik, 5830487J09Rik, 5930436O19Rik, 6030458C11Rik, 6030458E02Rik, 6330403L08Rik, 6430537I21Rik, 6720460K10Rik, 8030451A03Rik, 8430401P03Rik, 9030218A15Rik, 9030404E10Rik, 9030411K21Rik, 9130004C02Rik, 9430014F16Rik,
9430018C23Rik, 9430019H13Rik, 9630019E01Rik, A130064L14RIK, A230048O21Rik, A230091C14Rik, A430103D13Rik, A430105D02Rik, A630038E17Rik, A630098A13RIK, A830039H05Rik, A930007A09Rik, A930024E05Rik, AA522020, Aak1, Abhd13, Abtb3, Acot2, Actr1a, Ado, Agbl3, AI194348, AI465300, AI661384, Akr1b10,
Alkbh3, Alkbh4, Alkbh5, Ammecr1l, Ankrd11, Anxa6, Aoah, Ap3b1, Ap3m2, Apbb1ip, Aqr, Arap2, Arglu1, Arhgap26, Arhgef2, Arid4b, Arih2, Arl4c, Arnt, Arsb, As3mt, Asb7, Astn2, Asxl2, Atf7ip,
Atg12, Atg16l1, Atp11b, Atp1b1, Atp8b4, Atrnl1, Atrx, AU014965, AU015603, AU015680, AU021871, AU022121, Aurka, AW112010, Azi2, B230204H03Rik, B230216N24Rik, B230337E12Rik, B430105A11Rik, B630019K06Rik, Baz2a, Bbip1, BC024479, BC028789, BC031781,
BC053393, Bcl2, Bcl2l11, Bcl9l, Bdp1, Birc6, Borcs7, Bptf, Brd1, Brd4, Brpf1, Btbd7, Bub3, C130034I24Rik, C230066G23Rik, C530007A02Rik, C76876, C77649, C77651, C77673, C79490, C79595, C79744, C80012, C80060,
C80406, C81615, C85319, Capza1, Card6, Cbl, Cbll1, Cbx3, Ccdc83, Ccl5, Ccm2, Ccnc, Ccnt1, Ccr2, Cct3, Cd160, Cd244a, Cd247, Cd47, Cd7, Cd80, Cdc20b, Cdc42ep3, Cdca7l, Cdk12,
Celf2, Cenpo, Cep350, Cep63, Cert1, Chchd7, Chd1, Chd8, Chmp5, Chsy1, Churc1, Cln3, Cmklr1, Cnot6l, Cntrl, Cpne1, Cpne3, Cramp1, Creb1, Crebbp, Crebzf, Crkl, Csnk1g1, Ctdspl2, Ctr9,
Ctsw, Cyfip2, Cym, Cysltr2, Cyth1, D030002E05Rik, D10Ertd494e, D130062J10Rik, D16Ertd472e, D1Ertd164e, D1Ertd704e, D1Ertd86e, D230038C21, D430030G11Rik, D430033H22Rik, D4Ertd76e, D5Wsu148e, D7Ertd187e, D7Ertd193e, D9Ertd256e, D9Ertd306e, Dbpht2, Dcp1b, Ddo, Ddx43,
Dennd1b, Diaph1, Dnajc1, Dock10, Dock2, DXErtd11e, E030047P09Rik, E230008O15Rik, E430010N07Rik, Efhd2, Efr3a, Egfr, Elmo2, Emc7, Emsy, Enpp4, Eomes, Ep300, Ep400, Epha1, Epsti1, Eral1, Ercc4, Ergic1, Esco1,
Etohd2, Exoc2, Exoc8, Exosc8, Fasl, Fbxw2, Fhip2a, Flii, Foxn2, Foxn3, Fryl, Fyn, Gab3, Galnt17, Galnt6, Gapvd1, Gatad2a, Gimap8, Gimap9, Git2, Gm10401, Gm10997, Gm11517, Gm2682, GM3626,
Gm6600, Gmeb1, Golga1, Gon4l, Gpatch2, Gpr174, Gpr25, Grk5, Gsap, Gsdmcl2, Gsk3b, Gvin1, Gxylt1, Gzma, H2aj, Heca, Hectd1, Herc4, Hip1, Hltf, Hnrnpl, HPVC-PS, Hsd17b6, Htt, Hydin,
Hyou1, Id2, Ifitm10, Ifng, Ifngr1, Ift57, Igkv9-120, Ikzf3, Il18r1, Il18rap, Il2rb, Ing1, Itch, Itga2, Itga4, Itgal, Jade2, Jak1, Kansl1, Kcnj8, Kcnk15, Kdm5a, Khdc1a, Khdc1b, Kif5c,
Klf12, Klf13, Klf3, Klf7, Klhl4, Klra12, Klra16, Klra18, Klra20, Klra5, Klra7, Klra8, Klrb1a, Klrb1b, Klrb1c, Klrb1f, Klrc1, Klrc2, Klrc3, Klrd1, Klre1, Klrg1, Klrk1, Kmt2a, Kmt2c,
Lactbl1, Lck, Limd1, Lmf2, Lnpep, LOC100044751, LOC100502705, LOC100503869, LOC100504475, LOC100504612, LOC100505026, LOC100505062, LOC541456, LOC553093, Lrif1, Lrrc8c, Lrrfip1, Lrrk1, Lrrn1, Lta4h, Ltn1, Lysmd3, Map3k1, Map3k2, Map3k7,
Mapre2, Marchf7, Marf1, Mbnl1, Mcmbp, Me2, Med1, Med15, Mef2a, Mfap1a, Mfsd8, MGC7817, Mical1, Morf4l1, Mphosph9, Mppe1, Mrpl9, Ms4a4b, Msh3, Msl2, Mtf1, Mtmr12, Mylip, Myo3a, Nab1,
Nck1, Ncoa3, Ncor1, Ncr1, Nelfb, Neurod4, Neurog3, Nfatc1, Nfatc3, Nkg7, Nlrc3, Notch1, Notch2, Nr2c2, Nr6a1, Nrarp, Nsmaf, Nup155, Nup210, Odf2, ODZ2, Osbpl3, Otud5, Pacc1, Pan3,
Pcf11, Pcnp, Pdcd10, Pde7a, Pdzd8, Peak1, Pear1, Phf2, Pik3cg, Pik3r1, Pitpnc1, Plb1, Plekha5, Plpp6, Plxna4os1, Pofut4, Pogk, Polh, Polr1f, Polr3f, Pot1a, Ppat, Ppcdc, Ppfibp1, Ppm1h,
Ppp1r12a, Ppp1r16b, Ppp3cb, Ppp3cc, Ppwd1, Pramel1, Pramel12, Preb, Prex1, Prf1, Prkd2, Prkd3, Prob1, Prr5l, Psmg3, Ptger4, Ptprc, Pum2, Pyroxd1, Rab3il1, Rab8a, Rabgap1l, Rad51d, Rap2b, Rasa1,
Rasa2, Rassf1, Rbm15, Rbm25, Rbm39, Rbm4b, Rbm5, Rbsn, Relch, Resf1, Rgs3, Ric1, Rinl, Riok1, Ripor1, Ripor2, Rnf166, Rnf220, Rock1, Rpgrip1, Rrm2b, Rspry1, Rttn, Runx3, S1pr5,
Sacm1l, Sap18, Sbno1, Scaf8, Scfd2, Scyl3, Sec23ip, Sel1l3, Sell, Selplg, Sema4a, Senp2, Senp7, Septin6, Serpinb6b, Serpinb9, Sft2d3, Sh2d1a, Sharpin, Shprh, Siah1a, Sike1, Sirt6, Skil, Sla2,
Slbp, Slc12a6, Slc25a53, Slc35a5, Slc35f4, Lat2, Slc9a7, Slc9a8, Smad3, Smad4, Smc1a, Smc5, Smim22, Snx10, Sos2, Sox5, Sp4, Spata13, Spice1, Spry2, Srcap, Ss18, Ssh1, Ssh2, Sstr1,
Stag1, Stag2, Stam2, Stat4, Steep1, Stk26, Sulf2, Suz12, Svs3a, Syn3, Synj2bp, Sytl3, Tab2, Tbx21, Tceanc2, Tcf12, Tdpoz1, Polk, Tent4b, Tes, Tes3-ps, Tfcp2, Thoc2, Thsd7b, Tigd5,
Tm6sf1, Tmc1, Tmem275, Tmf1, Tmx3, Tnrc6a, Tpp2, Tpr, Tram1, Trappc8, Trim23, Trim65, Trio, Trip11, Trip4, Trmt2b, Tsfm, Tshz3, Tssk4, Ttf1, Ttll12, Tug1, Tulp4, Tut7, Ube4a,
Ubr1, Ubxn2b, Ugcg, Unc119b, Usp25, Usp26, Usp3, Usp30, Usp37, Usp48, Vps13a, Vps13b, Vps13d, Vps36, Vps9d1, Vstm2b, Wapl, Washc3, Wdfy1, Wdr44, Wdr95, Wipf1, Wnt2b, Wscd1, Wtap,
Xcl1, Xiap, Xpr1, Yme1l1, Ythdf1, Ythdf2, Zbtb24, Zbtb25, Zc3h11a, Zc3h13, Zc3hav1, Zdhhc20, Zeb2, Zfp160, Zfp251, Zfp276, Zfp292, Zfp316, Zfp322a, Zfp334, Zfp36l2, Zfp398, Zfp407, Zfp426, Zfp433,
Zfp472, Zfp52, Zfp54, Zfp638, Zfp715, Zfp729a, Zfp746, Zfp787, Zfp825, Zfp882, Zfp942, Zfp952, Zmat2, Zmym5, Znrf2, Znrf3, Zscan26, Zswim6, Zzef1
